Caperea marginata: curated Gene Ontology annotations
Source: UniProt-GOA
Evidence codes: ISS sequence or structural similarity

mitochondrial electron transport, NADH to ubiquinone (biological process, GO:0006120)
- MT-ND4 (NADH-ubiquinone oxidoreductase chain 4): involved in, ISS

mitochondrial respiratory chain complex I assembly (biological process, GO:0032981)
- MT-ND4: involved in, ISS

NADH dehydrogenase (ubiquinone) activity (molecular function, GO:0008137)
- MT-ND4: enables, ISS
- MT-ND4L (NADH-ubiquinone oxidoreductase chain 4L): enables, ISS

mitochondrial inner membrane (cellular component, GO:0005743)
- MT-CYB (Cytochrome b): located in, ISS
- MT-ND4: located in, ISS
- MT-ND4L: located in, ISS

respiratory chain complex I (cellular component, GO:0045271)
- MT-ND4L: part of, ISS
